Organism: Mus musculus
Source: MSigDB 2026.2.Mm, Mammalian Phenotype Ontology

Members (23):
Faap20 Alas2 Rpl27a Rab27a Rpl5 Inha Ifng Erg Prf1 Trp53 Ssbp2 Stx11 Sipa1 Zfp574 Nudt15 Rps12 Prkdc Il18bp Tinf2 Vegfa Atr Rad50 Zfp36l2

Gene list: MP_PANCYTOPENIA
reduction in the number of erythrocytes, all types of white blood cells, and platelets in the circulating blood
Exact source: MP:0005152
